Organism: Canis lupus familiaris
Source: Gene Ontology annotations
Aspect: cellular component
Evidence codes: IBA biological aspect of ancestor; IEA electronic annotation

Genes annotated directly (3):
- KATNIP (katanin interacting protein): is active in, IEA
- DNAH11 (dynein axonemal heavy chain 11): is active in, IBA | located in, IEA
- DNAH9 (dynein axonemal heavy chain 9): is active in, IBA | located in, IEA

Genes annotated directly: located in, IEA (14):
- A0A8I3MY17
- AK8 (adenylate kinase 8)
- CFAP221 (cilia and flagella associated protein 221)
- CFAP43 (cilia and flagella associated protein 43)
- CFAP52 (cilia and flagella associated protein 52)
- CROCC (ciliary rootlet coiled-coil, rootletin)
- DNAH5 (dynein axonemal heavy chain 5)
- DNAI1 (dynein axonemal intermediate chain 1)
- DNAI2 (dynein axonemal intermediate chain 2)
- ENKUR (enkurin, TRPC channel interacting protein)
- LOC608989 (radial spoke head 10 homolog B)
- NME5 (NME/NM23 family member 5)
- ODAD4 (outer dynein arm docking complex subunit 4)
- RSPH9 (radial spoke head component 9)

Genes annotated directly: is active in, IBA (5):
- DNAH3 (dynein axonemal heavy chain 3)
- DNAH17 (dynein axonemal heavy chain 17)
- DNAH12 (dynein axonemal heavy chain 12)
- DNAH7 (dynein axonemal heavy chain 7)
- DNAH2 (dynein axonemal heavy chain 2)

Further genes annotated to more specific terms (155):
ODF1, CD52, RHO, TEKT3, GK2, EFCAB9, IFT81, BBOF1, IFT172, TSSK6, SPMIP8, A0A8I3RYS9, CFAP210, CFAP276, SPAG16, RIBC1, TTLL3, SAXO2, TEKT4, SEPTIN12, CFAP107, ZMYND12, DNAH6, CATSPERZ, PIERCE2,
HVCN1, TTLL8, SPA17, TEKTL1, CATSPER4, VPS13A, CATSPER1, CFAP69, GABARAP, TSSK4, TEKT5, DRC5, SEPTIN7, DRC1, SPAG6, LRRC46, WDR19, CFAP161, PACRG, TMEM217, TTC29, TSSK3, TMEM232, CCDC181, QRICH2,
CCR6, SPATA19, IFT27, DYNLT4, LOC476445, TOMM20, ODAD3, FSIP2, DNAH8, SPACA9, ABHD2, SPATA7, RIBC2, CFAP65, CABYR, SPMIP9, TEKTIP1, IL4I1, LRRC23, SPMIP10, TXNDC2, LOC480492, TCP11, TUBB1, TUBB4B,
SPMIP11, CATSPER2, WBP2NL, LYZL4, CATSPERE, DNAJB13, CFAP61, TACR3, RPGR, SAXO1, SPMIP6, CFAP77, NME8, A0A8I3PT12, CFAP251, EFHC2, CLPSL2, ATP1B1, CCDC146, PGK2, SPACA3, CATSPERG, LDHC, NME7, TUBB3,
TEKT1, AKAP4, CATSPERT, LOC119868914, DCDC2C, CFAP90, CATSPERH, DUSP21, LOC100686569, MROH2B, CFAP20, DNAH1, SPATA3, A0A8I3P6E3, ATP2B4, CIMIP2A, LOC609833, DRC3, CETN1, A0A8I3PRP0, SLC9B2, TACR1, AKAP3, SPACA5, SPEF2,
NHERF1, CATSPER3, TBC1D21, DRC4, CIMIP2C, UNC119B, TPPP2, PRKACA, CST11, HYDIN, KCNU1, CIMAP1A, CABS1, CLXN, TACR2, DRC9, DNAH14, AK7, SLC26A8, TUBB4A, EFHB, KIF9, DRC8, ODAD1, CFAP95,
PFKM, MNS1, RAP1A, FSCB, C11orf42

GO term: 9+2 motile cilium
A motile cilium where the axoneme has a ring of nine outer microtubule doublets plus two central microtubules (and is therefore called a 9+2 axoneme).
Identifier: GO:0097729
Synonyms: motile 9+2 cilium
Parent terms: is a motile cilium
Child terms with annotated genes: sperm flagellum (169)
